Organism: Homo sapiens
Source: CellMarker 2.0
Tissue: Bronchial vessel
Condition: normal

Marker genes (4):
- FCGR3B (Fc gamma receptor IIIb): experiment (PMID 33208946)
- IFITM2 (interferon induced transmembrane protein 2): experiment (PMID 33208946)
- S100A8 (S100 calcium binding protein A8): experiment (PMID 33208946)
- S100A9 (S100 calcium binding protein A9): experiment (PMID 33208946)

Cell type: Neutrophil, Bronchial vessel
Cell Ontology: CL:0000775
Papers: A molecular cell atlas of the human lung from single-cell RNA sequencing. Nature 2020 (PMID 33208946)
